# regulation of humoral immune response mediated by circulating immunoglobulin

Organism: Mus musculus
Source: Gene Ontology annotations
Aspect: biological process
Evidence codes: IMP mutant phenotype

Any process that modulates the frequency, rate, or extent of a humoral immune response mediated by circulating immunoglobulin.

Genes annotated directly (1):
- Ptprc (protein tyrosine phosphatase receptor type C): acts upstream of or within, IMP PMID:9015183

Further genes annotated to more specific terms (18):
- C4bp (complement component 4 binding protein)
- Cd46 (CD46 antigen, complement regulatory protein)
- Cd55 (CD55 molecule, decay accelerating factor for complement)
- Cr1l (complement C3b/C4b receptor 1 like)
- Cr2 (complement receptor 2)
- Fcer2a (Fc receptor, IgE, low affinity II, alpha polypeptide)
- Fcgr2b (Fc receptor, IgG, low affinity IIb)
- Foxj1 (forkhead box J1)
- Gimap3 (GTPase, IMAP family member 3)
- Gimap5 (GTPase, IMAP family member 5)
- Hpx (hemopexin)
- Lta (lymphotoxin A)
- Nod2 (nucleotide-binding oligomerization domain containing 2)
- Ptpn6 (protein tyrosine phosphatase, non-receptor type 6)
- Susd4 (sushi domain containing 4)
- Tnf (tumor necrosis factor)
- Trem2 (triggering receptor expressed on myeloid cells 2)
- Zp3r (zona pellucida 3 receptor)

Identifier: GO:0002923
Parent terms: is a regulation of immunoglobulin mediated immune response; is a regulation of humoral immune response
Regulates: regulates humoral immune response mediated by circulating immunoglobulin
Child terms with annotated genes: negative regulation of humoral immune response mediated by circulating immunoglobulin (9); positive regulation of humoral immune response mediated by circulating immunoglobulin (9); regulation of complement activation, classical pathway (8)
